HT115
Homo sapiens, Harmonizome dataset DepMap CRISPR Gene Dependency

Colon Adenocarcinoma cell line (Cancer Dependency Map)

Link: https://depmap.org/portal/cell_line/ACH-000986
Set type: cell line
Association: gene-cell line associations by sensitivity of cell line to gene knockdown
Measurement: relative cell proliferation

Genes (445):
MYLIP HNF4G CNTROB DSC3 PCBD1 ATG13 PTCRA EPN2 UPF3B NEIL1 HOXA4 LZTS1 SEC24A CDX2 DNTTIP1 SNX5 STK39 RPUSD1 PTBP3 SLC10A4 TENT4A CRIM1 PRR23A OLFML2B FIG4
PIP5K1C CCNB2 PCDH10 NUDT13 ALDH18A1 HBM HNF1A SACK1H TAOK3 IPO4 PRMT7 MAFK JPH4 ZNF367 WFIKKN2 PRKAR2A MSH2 DCLK1 SELENOM VAC14 P4HTM UNC5B CLK3 RBM27 TSSK4
GJD3 ASAP3 TM4SF18 CRACD AIP TEX14 ADAM33 GNG3 ANKRD13B MATN4 SMAD7 GZMM PPP2R5A ABCG8 TPK1 HELLS ALDH5A1 MATK LILRB3 NUP37 EVA1C C10orf88 TCF7L2 PCDHA1 EMB
RALGAPB ITPKA KLHL40 SPATA21 TSSK6 UBQLN3 AP1G1 CCDC80 MAP3K20 DEAF1 MORC2 DNAAF5 BAZ2A SLC19A3 FKBP10 DMKN KDR DRG1 IL12RB2 CNP PLA2G4B TOPORS ADAMTS3 ROCK2 CASD1
GIPC1 ART3 HIC1 CDK13 CPT1B HOXB6 RHNO1 NQO1 ELF1 UPK3A EFNA2 ADK SLCO2A1 REV1 AVPI1 SEMA6C PDE3B PSAT1 SRM TIPE2 STK40 TNFRSF10A TMEM41A OR5M11 KCTD18
TMEM201 MPHOSPH6 BRWD1 CNOT4 CDKN2A WASHC2C TBC1D31 SP5 KMT2B KDM5C DHX29 PARP3 NUP188 PGLS SEC24C AMMECR1L DPY19L3 PRDX5 ADAM21 MARCHF8 DCAF10 CSNK2A1 SELENOK CD101 APBB1
VGF DNAJC30 G3BP2 KIF27 LSM1 LRP4 CACNA2D2 PABPC3 PRKAA1 KIF6 AP5Z1 ZNF93 SLC22A12 LIPM TMEM184A MTCH2 CTNNB1 SHISAL2A MTAP PSPC1 CCIN TNFRSF8 SPNS2 GNAT1 NT5DC2
RBPJL DDX19B LAD1 YPEL4 MAP6D1 CFAP70 ZNF133 TCF7 TPGS1 TAF3 PRKACG BAHD1 NONO ANGPTL2 FAM219A APC VPS26A ZBTB7A CDK5RAP2 MIGA2 SLF2 HSD3B7 KATNA1 C2orf42 SLC22A13
LY6K GMCL1 SUSD2 OSBPL2 BSDC1 FFAR1 HYLS1 OR10A4 ZC3H15 ELANE NTN4 ERCC6L HERPUD2 INAVA HOXD9 ZBTB2 FEV PPCDC KLHDC8A COMMD7 MEX3A KBTBD2 CLDN19 KALRN MED23
TSC2 PCNT UGT1A4 IRAG1 PPHLN1 H1-8 SAMHD1 RHOBTB2 ITGA9 ZNF668 PRADC1 TDRKH MFNG ANAPC7 MALL KRT10 RB1CC1 AMPD3 CDH24 PAFAH2 RBM12 UGP2 INHBB SRRD RFPL1
UBE2J2 RIF1 HOXD12 TLR9 GATA5 COL7A1 MKI67 CMAS TTC7A CHTOP SIPA1 EIF4EBP2 PHOX2A ROCK1 POLR3G CAB39 FBXO28 CUL4B RBIS FTSJ1 STX6 SERAC1 KRT35 BCKDHB C12orf56
CCDC88A HECTD1 PCM1 DHRS1 GATAD1 CCR7 SLMAP LPCAT3 CEP68 SMAD9 H3C3 LUC7L2 MYEF2 FYCO1 PATZ1 TEF SMURF1 PRRC2C FAM171A2 TRIM9 MTA2 BMPR1A PMM2 CTTN MPV17L
CFAP276 ERBB2 RPRD2 RXRA MSH3 BECN1 CDHR4 RHOG OR13C8 EML6 AGBL4 SPICE1 COMMD5 SLC20A1 TADA1 TOMM70 MDK MTMR6 TCN1 IL37 OR10H4 DET1 AP1S1 SERGEF B3GNT2
SUPT20H PPARA C8orf58 BORCS5 TMEM39B ANKRD39 OSBPL1A DARS2 MGAT1 CRYGC TSPYL6 STIP1 CAPN12 ESYT1 SPRING1 SREBF1 ZC3H4 ATP2B1 FLRT1 SFT2D2 CNOT6L PTDSS1 OR4C15 RAB11A APH1A
MT1F AGPAT1 NRDC ZFAND3 PPEF2 RHBDL3 SP2 LRRC58 ITGB7 HIKESHI NCDN UBE2G1 PPIH PRKRIP1 ZNF688 POLG2 SYNPO2L WFIKKN1 PCDH20 SLC19A2 EGFR DNAJC16 UST ULK1 FUNDC2
SETD7 PRRG1 OR2A14 PLEK2 SYAP1 UAP1 OTP ALOX15B RHOBTB3 RBM47 ARFIP1 H3C1 FIBP ACAP3 FAM120A PPBP NISCH MAPKAPK5 MBTD1 STEEP1 ANKRD31 DEPDC1 SOX9 NSFL1C SYNCRIP
TEKTL1 DIS3L DPH6 SSX3 TAL1 VSIG10 WDR88 CAPN15 SCRT1 TMEM38B SKAP1 KLHL33 ZNF143 USP35 TMEM240 IFIT3 DHODH BMF NDRG4 GPR20 TPTE2 ZMYND8 CCDC71L COG6 DLEC1
FAM229A ARL8B ISYNA1 MARK2 GPRC6A HNF4A MUCL3 SAMD4B VPS13C SGCE ZNF837 PSD2 OR56B1 GCSH NSRP1 DENND4C NPPA ADAMTS4 PARL PF4
